GO term: activation of store-operated calcium channel activity
Species: Homo sapiens
Database: Gene Ontology annotations
Description: A process that initiates the activity of an inactive store-operated calcium channel.
Identifier: GO:0032237
Parent terms: is a positive regulation of store-operated calcium channel activity
Aspect: biological process
Evidence codes: IDA direct assay; IMP mutant phenotype

Genes annotated directly (5):
- ASPH (aspartate beta-hydroxylase): involved in, IDA PMID:22586105
- CRACR2A (calcium release activated channel regulator 2A): involved in, IMP PMID:20418871; IMP PMID:27016526
- STIM1 (stromal interaction molecule 1): involved in, IDA PMID:16005298; IDA PMID:26322679; IDA PMID:28219928
- STIM2 (stromal interaction molecule 2): involved in, IDA PMID:17905723; IMP PMID:18160041
- STIMATE (STIM activating enhancer): involved in, IDA PMID:26322679
